Set: SR2640
Species: Homo sapiens
Database: Harmonizome dataset DGIdb Drug Targets 2026
Link: https://dgidb.org/results?searchType=drug&searchTerms=SR2640
Set type: drug
Association: protein-drug associations by data aggregation and curation
Measurement: association by data aggregation

Genes (11):
- CYSLTR1 (cysteinyl leukotriene receptor 1)
- MPHOSPH8 (M-phase phosphoprotein 8)
- KAT2A (lysine acetyltransferase 2A)
- BAZ2B (bromodomain adjacent to zinc finger domain 2B)
- CYP2C9 (cytochrome P450 family 2 subfamily C member 9)
- MAPT (microtubule associated protein tau)
- CYP2C19 (cytochrome P450 family 2 subfamily C member 19)
- CYP1A2 (cytochrome P450 family 1 subfamily A member 2)
- CYP2D6 (cytochrome P450 family 2 subfamily D member 6 (gene/pseudogene))
- EHMT2 (euchromatic histone lysine methyltransferase 2)
- CYP3A4 (cytochrome P450 family 3 subfamily A member 4)
